ELOA (Homo sapiens): relations recorded in MSigDB transcription factor motif sets

ELOA has its expression controlled by ALX1; ETV4; NFE2L1; PDX1; TRAF4.